# Uterine leiomyoma_Uterus_GSE2725

Organism: Homo sapiens
Source: Harmonizome dataset GEO Signatures of Differentially Expressed Genes for Diseases
Set type: disease perturbation
Association: gene-disease associations by differential expression of gene following disease perturbation
Measurement: gene expression by microarray

Increased expression (300):
HLX, EEIG1, BABAM1, PDF, KLHL4, EIF3B, INF2, ZNF34, MRPS18A, ENTR1, ERCC8, MPIG6B, FAIM2, NXPH4, FASTK, TNFRSF1A, SSNA1, PLXNA1, NAP1L4, AP3S1, B4GALT5, SLC3A2, HPS6, KXD1, UNC45A,
PI4K2A, VSNL1, MOSPD3, DOK5, AP2S1, SYMPK, TRAPPC3, DRC5, TSC22D4, ERVH-6, SLC25A20, SCARA3, SHOX2, SBF1, ELOCP3, DES, SMG5, GOLGA1, PPRC1, GAB2, OAZ1, YWHAQ, PPP2R5D, SH2B1, DLG3,
TRIM21, VPS37C, IL13, GATA6, ADRM1, PDGFC, ZKSCAN3, SLC12A9, DMWD, PSMD4, BOP1, SLC38A12, GLP1R, BICC1, TMC7, RANGAP1, BBS10, ARHGEF40, FBRS, EIF2B4, TRMT61A, SLC4A2, TAOK3, SLC25A16, TNR,
CCDC22, AKR1B1, MAP3K10, BIN3, EPHB4, ABCB6, HMBS, ARF3, GPR137, EMD, THBS2, DNPEP, NOD1, IFIT2, QRICH1, SLC5A2, SAC3D1, PDK3, FZR1, APBB1, ABCF1, PHYH, ADORA1, PHC2, VPS72,
TFIP11, HIGD1B, SOX4, CHCHD3, RELB, RBPJ, NECTIN1, ENOPH1, NBEA, MATN2, FBXL7, E2F4, FAM89B, NEUROD2, ARHGAP24, GCN1, HMOX1, PLSCR1, STX10, MUS81, LOC139061, CDC34, PDE4A, CDK4, ACTR1A,
PCSK1N, MAP4K4, SLC1A6, HNF4A, PPP1R2, WDR46, CLP1, TRAM2, DGKZ, BAK1, RAB31, NCAPH2, TBL3, G6PD, PSMD13, DOLK, CD63, PML, MLLT11, RBM26, CRTC3, URM1, YAP1, NDUFS2, SPRR1A,
CBX6, PLEKHO1, CCDC85B, RNGTT, BAX, ADO, MYO18A, IPO9, C11orf68, LOC440792, HDAC9, EMX1, CHEK1, MAP2K5, ZNF512B, PPIL2, PGLYRP1, PPP1R37, RALA, NECTIN3, RBM17, C3orf18, APC2, LYPLA2, NPRL3,
RTN2, UTP14A, PRPF19, LPCAT1, USP5, ACAT1, CLDN1, SEMA4C, PRDM8, SLC66A1, PTPA, IL36G, PRAMEF10, GTF3C4, GRIN1, SH3GL1, MAFG, TRIM28, CLCF1, BRD7P3, AAMP, GABRB3, CENPB, MYH15, ALAS1,
PPP1R2C, BAHD1, CACNG4, CRADD, CHTF18, RAP1B, C11orf58, GPKOW, BTBD8, CCNF, TCEA1, FSCN1, ARHGEF17, OSBPL8, PLS3, TBX2, ECSIT, RAB22A, PTPRR, CLCN7, NR2F6, AKAP13, GTPBP1, CHI3L2, GPR4,
FHOD1, SLC35C1, KPNA6, MAP2K2, CDK11A, CD226, KLHL22, FAM53B, PHLDA3, ACTR3, PRIM2, DLGAP4, PUM2, SRI, MEIS2, FOXL1, HERC5, TAF6, UBAP2L, NECAB3, ACSM5, GBP1, TMEM38B, LOC100420758, ASPN,
KCNMA1, APOBEC1, OR3A2, OLFM1, LAGE3, ATIC, TXLNG, HRAS, CXXC1, STEEP1, GNPDA1, IL17RC, IKBKE, VDAC3, MED22, WIPI2, CRMP1, GRIP2, PGC, KLF1, YARS1, R3HCC1, SF3B2, ZFTRAF1, MED15,
DOK1, RHOT1, NDRG3, GTF2IRD1, NDUFB6, BRD3, FAM162A, COL5A2, CAPZA2, HIPK2, CPS1, TAF6L, RARA, NRAS, ACHE, PDCD11, EEF2, TNNI1, ACVR2A, PCIF1, SRRT, MYO9B, ARHGEF12, GNL1, PDX1

Decreased expression (300):
SULT1A2, NTAN1, EIF2AK1, SMAD7, RFC5, HIVEP2, TRIM37, NAT1, ALG8, TMED10, CFI, ASXL2, LGALS8, TMEM50A, UBE4A, UPF2, MLH3, CASP4, CCNI, RAB27A, YLPM1, NR2F2, RAI2, NUP205, SULT1A1,
MLX, ALKBH1, ZNF185, GATA2, NEO1, CALCOCO2, MAK16, NIT2, MRPS27, ZDHHC6, RNF38, PODXL, BTN3A3, FAM149A, TMEM39A, MCUB, MYO5C, IFFO2, ALS2CL, UAP1, STX2, LRRFIP2, SRPX, ARL4A, TMEM62,
PCSK5, CBX5, SMYD2, RGN, CCDC59, GORASP1, TNXB, MANSC1, RABGEF1, SSR2, PSMB4, RIPOR2, SHROOM2, EIF2B1, DLGAP1, EXT2, TEX2, GOLGA5, CBFA2T3, ICA1, KCTD9, ECD, PITPNB, PCDH9, ERCC4,
TXNL4A, DDX5, PSPN, RNF4, TMEM41B, PARP4, PLCG2, ZNF467, PDXDC1, CCDC47, NAGPA, HOXB7, CST3, HEBP1, THAP10, SPG11, CALML4, TM2D3, MOAP1, LAMB2, HERPUD1, ETNK1, ARCN1, CSNK2B, HCCS,
PHKB, ADAM28, JAM2, PDIA3, LRBA, CCDC28A, DHRS3, ARHGEF9, ACP3, MPST, COPZ1, JTB, STEAP3, STIM1, RPN2, MAN2B2, NDUFAF1, ATP6V1C2, ZHX2, SLC33A1, GCLC, STAM2, CCN5, STAT4, PCLO,
LGTN, ZNF706, INTS8, AKAP7, SSR3, ERMP1, RAB5B, DENND10, SH3BP2, ATP6V1E1, LMO2, DDOST, DNAAF5, GALT, BTD, SLA, BRAP, KATNIP, ZNF204P, HMGB2, ABL2, TUBB3, ATP1A1, TMEM59, LLGL2,
SUPT3H, PIGT, HPS5, EMC7, TPGS2, ACADL, WASF3, NUP93, MLH1, NIPSNAP3B, ITGB6, TRA2B, GALNT10, RIC8B, CYP4B1, FAM111A, HEXB, RIPK2, RAB3GAP2, ZMYM3, TACSTD2, THG1L, BTN2A2, HDAC1, SAMM50,
GLT8D1, SEPTIN7, PAX7, ALG6, RPGR, IPO5, TCP1, B3GNT1, RPH3AL, NPDC1, TLN2, EIF3D, F3, ARHGAP19, MGLL, CYTL1, SLC19A2, IL20RB, LGR5, FZD4, COPB1, FTCD, PERP, GPHRB, SNX24,
CLEC4A, SH2D3A, FGR, ITPR3, AMOTL2, QTMAN, WDR19, CHPT1, NLGN1, METTL9, PRCP, MPP1, DAPK1, ANXA2, AFTPH, VIPR2, MPC1, PEBP1, GSTM5, MYD88, LTA4H, RFC1, SLC3A1, GATM, COMMD9,
FBXL4, SLC2A10, ELF2, AKR1A1, PEX19, FUT1, PDGFRL, EIF4EBP2, REM1, WDR77, DYNC1I1, GUSB, DPP4, CHMP2A, IMMT, STUM, MBP, PARP2, PITPNA, LAPTM4A, KDELR2, C1S, ABCC4, NR3C2, DHTKD1,
PAPSS1, HDAC2, ABLIM1, C2orf42, TNFRSF1B, TXNDC15, RXRG, GOT1, GLO1, BACE1, ANP32B, OR7E14P, TPST2, GMDS, STK39, ACVR1, IL15, NEK4, CRYBG1, APOBEC3G, GCC2, FZD2, TSC22D3, CTCF, ENPP4,
PCCB, LASP1, GOLGB1, TMEM100, LPXN, YRDC, NECAP1, SDHD, RBBP4, KDM4C, SYNJ1, SEC13, NT5C2, RPS28, FBXO7, HLTF, CORT, ACSL5, TTC1, WNT2B, AVPI1, GALC, CMC2, ARHGEF5, CHAF1A

Study: GSE2725
Link: http://www.ncbi.nlm.nih.gov/geo/query/acc.cgi?acc=GSE2725
